GO term: glycogen phosphorylase activity
Species: Macaca mulatta
Database: Gene Ontology annotations
Description: Catalysis of the reaction: glycogen + phosphate = maltodextrin + alpha-D-glucose 1-phosphate.
Identifier: GO:0008184
Parent terms: is a 1,4-alpha-oligoglucan phosphorylase activity
Aspect: molecular function
Evidence codes: IBA biological aspect of ancestor; IEA electronic annotation

Genes annotated directly (3):
- PYGB (glycogen phosphorylase B): enables, IEA; IBA
- PYGL (glycogen phosphorylase L): enables, IEA; IBA
- PYGM (glycogen phosphorylase, muscle associated): enables, IEA; IBA
